Organism: Homo sapiens
Source: Harmonizome dataset GO Biological Process Annotations 2023
Set type: biological process
Association: gene-biological process associations from curated gene annotations
Measurement: association by literature curation

Genes (10):
- BMP2 (bone morphogenetic protein 2)
- DKK1 (dickkopf Wnt signaling pathway inhibitor 1)
- EFNB2 (ephrin B2)
- FRS2 (fibroblast growth factor receptor substrate 2)
- FZD7 (frizzled class receptor 7)
- MEF2C (myocyte enhancer factor 2C)
- MYOCD (myocardin)
- SOX6 (SRY-box transcription factor 6)
- TGFB1 (transforming growth factor beta 1)
- WNT3A (Wnt family member 3A)

Gene set: regulation of cardiac muscle cell differentiation
Any process that modulates the frequency, rate or extent of cardiac muscle cell differentiation. (Gene Ontology, GO_2000725)
Link: http://amigo.geneontology.org/amigo/term/GO_2000725
